Compound: Kinome_2647
Species: Homo sapiens
Database: DSigDB
Evidence: kinase inhibitor profiling, Roche panel

Targets (1):
- AURKB (aurora kinase B): Ki 6.30957 nM
